Organism: Candida parapsilosis CDC317
Source: Gene Ontology annotations
Aspect: molecular function
Evidence codes: IEA electronic annotation

Genes annotated directly (3):
- CPAR2_206310 (ubiquitin-specific protease): enables, IEA
- ULP1 (Ulp1p): enables, IEA
- YUH2 (Yuh2p): enables, IEA

GO term: deNEDDylase activity
An isopeptidase activity that cleaves NEDD8 from a target protein to which it is conjugated.
Identifier: GO:0019784
Synonyms: NEDD8-specific protease activity
Parent terms: is a ubiquitin-like protein peptidase activity
